# UDP-N-acetylmuramoylalanine-D-glutamate ligase activity

Organism: Pseudomonas aeruginosa PAO1
Source: Gene Ontology annotations
Aspect: molecular function
Evidence codes: EXP inferred from experiment; IBA biological aspect of ancestor; IEA electronic annotation

Catalysis of the reaction: D-glutamate + ATP + UDP-N-acetylmuramoyl-L-alanine = ADP + 2 H+ + phosphate + UDP-N-acetylmuramoyl-L-alanyl-D-glutamate.

Genes annotated directly (1):
- murD (UDP-N-acetylmuramoyl-L-alanyl-D-glutamate synthetase): enables, EXP PMID:11281713; IEA; IBA

Identifier: GO:0008764
Parent terms: is a acid-amino acid ligase activity
